# microtubule binding (GO:0008017)

Organism: Caenorhabditis elegans
Source: WormEnrichr library GO Molecular Function 2018
Set type: genes annotated to a Gene Ontology molecular function

Genes (48):
- ani-1 (Anillin-like protein 1)
- bmk-1 (Kinesin-like protein)
- clip-1 (CAP-Gly domain-containing linker protein 1 homolog)
- cls-2 (Protein CLASP-2;TOG domain-containing protein)
- dnc-1 (Dynactin subunit 1;Dynein associated protein domain-containing protein)
- drp-1 (Dynamin-1-like protein drp-1)
- dyn-1 (Dynamin)
- eat-3 (Dynamin-like GTPase OPA1, mitochondrial)
- ebp-1 (microtubule End Binding Protein)
- ebp-2 (Calponin homology domain-containing protein)
- ebp-3 (EB1 C-terminal domain-containing protein)
- elp-1 (Echinoderm microtubule-associated protein-like elp-1;HELP domain-containing protein)
- fcho-1 (FCH domain only protein 2)
- figl-1 (AAA domain-containing protein;Fidgetin-like protein 1;Spastin/Vps4 C-terminal domain-containing protein)
- gip-1 (Gamma tubulin complex component protein N-terminal domain-containing protein;Gamma-tubulin complex component)
- grdn-1 (Girdin homolog)
- H03A11.2 (NLPC_P60 domain-containing protein)
- klp-11 (Kinesin-like protein)
- klp-12 (Kinesin-like protein klp-12)
- klp-13 (Kinesin-like protein)
- klp-15 (Kinesin motor domain-containing protein)
- klp-16 (Kinesin motor domain-containing protein)
- klp-17 (Kinesin motor domain-containing protein)
- klp-18 (Kinesin motor domain-containing protein)
- klp-19 (Kinesin-like protein klp-19)
- klp-20 (Kinesin-like protein klp-20)
- klp-3 (Kinesin-like protein;Kinesin-like protein klp-3)
- klp-4 (Kinesin motor domain-containing protein)
- klp-6 (Kinesin-like protein)
- klp-7 (Kinesin-like protein)
- knl-1 (Outer kinetochore KNL1 complex subunit knl-1)
- lgg-2 (Protein lgg;Protein lgg-2)
- lis-1 (Lissencephaly-1 homolog)
- nud-2 (Protein nud-2)
- osm-3 (Osmotic avoidance abnormal protein 3)
- par-2 (RING-type domain-containing protein)
- ptl-1 (Microtubule-associated protein)
- ptrn-1 (Patronin (microtubule-binding protein) homolog)
- ska-1 (SKA complex subunit 1)
- spas-1 (Spastin homolog)
- T08G11.3 (uncharacterized protein)
- unc-104 (Kinesin-like protein unc-104)
- unc-116 (Kinesin heavy chain)
- vab-8 (Kinesin-like protein vab-8)
- zen-4 (Kinesin-like protein)
- zyg-12 (Zygote defective protein 12)
- zyg-8 (Serine/threonine-protein kinase zyg-8)
- zyg-9 (Zygote defective protein 9)
